Organism: Danio rerio
Source: Gene Ontology annotations
Aspect: biological process
Evidence codes: IEA electronic annotation

Genes annotated directly: involved in, IEA (4):
- si:ch211-282j22.3 (si:ch211-282j22.3)
- edem1 (ER degradation enhancing alpha-mannosidase like protein 1)
- edem2 (ER degradation enhancing alpha-mannosidase like protein 2)
- edem3 (ER degradation enhancing alpha-mannosidase like protein 3)

GO term: endoplasmic reticulum mannose trimming
Any protein alpha-1,2-demannosylation that takes place in the endoplasmic reticulum quality control compartment (ERQC).
Identifier: GO:1904380
Synonyms: ER mannose trimming; ER protein alpha-1,2-demannosylation; protein alpha-1,2-demannosylation in endoplasmic reticulum; protein alpha-1,2-demannosylation in endoplasmic reticulum quality control compartment; protein alpha-1,2-demannosylation in ER; protein alpha-1,2-demannosylation in ER quality control compartment
Parent terms: is a protein alpha-1,2-demannosylation
